microRNA set: GGAGAGA
Species: Rattus norvegicus
Database: miEAA, miRBase Seed family mature

microRNAs (1):
- rno-miR-185-5p
